# Scn3a

Organism: Mus musculus
Source: miEAA, miRTarBase mature

microRNAs (5):
mmu-miR-1192 mmu-miR-495-3p mmu-miR-743a-3p mmu-miR-743b-3p mmu-miR-7b-5p
